Organism: Macaca mulatta
Source: Gene Ontology annotations
Aspect: molecular function
Evidence codes: IEA electronic annotation

Genes annotated directly (2):
- BLM (BLM RecQ like helicase): enables, IEA
- RECQL (RecQ like helicase): enables, IEA

Further genes annotated to more specific terms (4):
ZRANB3 RAD54L SMARCAL1 TP53

GO term: DNA/DNA annealing activity
An activity that facilitates the formation of a complementary double-stranded DNA molecule.
Identifier: GO:1990814
Synonyms: DNA reannealing activity
Parent terms: is a single-stranded DNA binding; is a catalytic activity, acting on DNA; is a annealing activity
Child terms with annotated genes: ATP-dependent DNA/DNA annealing activity (4)
